PPP1R9B (Homo sapiens): relations recorded in MSigDB transcription factor motif sets

PPP1R9B has its expression controlled by BACH1; BACH2; E2F1; EGR1; EGR2; EGR3; ELF2; ETS1; ETS2; FOXA1; GCM1; GTF2A1; GTF2A2; JUN; LEF1; MAX; MAZ; MYC; NF1; NFE2; NFE2L2; PAX2; PAX4; PPARA; REPIN1.
PPP1R9B has its expression controlled by STAT1; STAT5B; TCF3; TFAP4; TFCP2; TFDP1; ZBTB18; ZEB1.